Organism: Homo sapiens
Source: Human Phenotype Ontology gene annotations

Genes with this phenotype in their diseases (60):
- NIPBL (NIPBL cohesin loading factor): Cornelia de Lange syndrome (ORPHA:199, occasional)
- TP53 (tumor protein p53): Cushing disease (ORPHA:96253, frequent)
- AKT2 (AKT serine/threonine kinase 2): Hypoinsulinemic hypoglycemia and body hemihypertrophy (ORPHA:293964, very frequent); hypoinsulinemic hypoglycemia and body hemihypertrophy (OMIM:240900)
- BBS9 (Bardet-Biedl syndrome 9): Bardet-Biedl syndrome 9 (OMIM:615986, 1/1)
- IGF1R (insulin like growth factor 1 receptor): growth delay due to insulin-like growth factor I resistance (OMIM:270450)
- THOC2 (THO complex subunit 2): intellectual developmental disorder, X-linked, syndromic, Kumar type (OMIM:300957, 10/38)
- IGF1 (insulin like growth factor 1): Growth delay due to insulin-like growth factor type 1 deficiency (ORPHA:73272, occasional)
- PHF6 (PHD finger protein 6): Borjeson-Forssman-Lehmann syndrome (ORPHA:127, very frequent)
- BPTF (bromodomain PHD finger transcription factor): 17q24.2 microdeletion syndrome (ORPHA:529962, very frequent)
- DLK1 (delta like non-canonical Notch ligand 1): Temple syndrome due to maternal uniparental disomy of chromosome 14 (ORPHA:96184, frequent)
- XYLT1 (xylosyltransferase 1): Desbuquois dysplasia 2 (OMIM:615777, 2/7); XYLT1-CDG (ORPHA:370930, occasional)
- DYRK1B (dual specificity tyrosine phosphorylation regulated kinase 1B): abdominal obesity-metabolic syndrome 3 (OMIM:615812)
- MAU2 (MAU2 sister chromatid cohesion factor): Cornelia de Lange syndrome (ORPHA:199, occasional)
- HDAC8 (histone deacetylase 8): Cornelia de Lange syndrome (ORPHA:199, occasional); Cornelia de Lange syndrome 5 (OMIM:300882); Wilson-Turner syndrome (ORPHA:3459, very frequent)
- RAI1 (retinoic acid induced 1): Smith-Magenis syndrome (OMIM:182290, 2/2)
- USP48 (ubiquitin specific peptidase 48): Cushing disease (ORPHA:96253, frequent)
- SRSF1 (serine and arginine rich splicing factor 1): neurodevelopmental disorder with dysmorphic facies and behavioral abnormalities (OMIM:620489, 3/17)
- ZBTB20 (zinc finger and BTB domain containing 20): Primrose syndrome (OMIM:259050, 5/8)
- EP300 (EP300 lysine acetyltransferase): Rubinstein-Taybi syndrome due to CREBBP mutations (OMIM:180849)
- RNU5B-1 (RNA, U5B small nuclear 1): neurodevelopmental disorder with seizures and joint laxity (OMIM:621302, 1/1)
- INPP5E (inositol polyphosphate-5-phosphatase E): MORM syndrome (OMIM:610156); MORM syndrome (ORPHA:75858, very frequent)
- FMR1 (fragile X messenger ribonucleoprotein 1): Xq27.3q28 duplication syndrome (ORPHA:261483, frequent)
- BRD4 (bromodomain containing 4): Cornelia de Lange syndrome (ORPHA:199, occasional)
- GHR (growth hormone receptor): Laron syndrome (ORPHA:633, very frequent)
- UNC13A (unc-13 homolog A): intellectual developmental disorder with seizures and dysmorphic facies (OMIM:621457, 1/1)
- MEG3 (maternally expressed 3): Temple syndrome due to maternal uniparental disomy of chromosome 14 (ORPHA:96184, frequent)
- PCNT (pericentrin): Microcephalic osteodysplastic primordial dwarfism type II (ORPHA:2637, frequent); microcephalic osteodysplastic primordial dwarfism type II (OMIM:210720)
- ADNP (activity dependent neuroprotector homeobox): Helsmoortel-Van der Aa syndrome (ORPHA:404448, occasional); ADNP-related multiple congenital anomalies - intellectual disability - autism spectrum disorder (OMIM:615873, 2/10)
- BRAF (B-Raf proto-oncogene, serine/threonine kinase): Cushing disease (ORPHA:96253, frequent)
- TRAPPC9 (trafficking protein particle complex subunit 9): intellectual developmental disorder, autosomal recessive 13 (OMIM:613192, 3/3)
- ATRX (ATRX chromatin remodeler): Cushing disease (ORPHA:96253, frequent)
- GJA5 (gap junction protein alpha 5): chromosome 1q21.1 deletion syndrome (OMIM:612474, 1/21)
- LAS1L (LAS1 like ribosome biogenesis factor): Wilson-Turner syndrome (ORPHA:3459, very frequent)
- SLC7A7 (solute carrier family 7 member 7): lysinuric protein intolerance (OMIM:222700)
- GJA8 (gap junction protein alpha 8): chromosome 1q21.1 deletion syndrome (OMIM:612474, 1/21)
- ARL6 (ARF like GTPase 6): Bardet-Biedl syndrome 1 (OMIM:209900, 18/22)
- RNPC3 (RNA binding region (RNP1, RRM) containing 3): isolated growth hormone deficiency, type 5 (OMIM:618160)
- PSMD12 (proteasome 26S subunit, non-ATPase 12): 17q24.2 microdeletion syndrome (ORPHA:529962, very frequent)
- SLC10A7 (solute carrier family 10 member 7): short stature, amelogenesis imperfecta, and skeletal dysplasia with scoliosis (OMIM:618363, very rare)
- RAD21 (RAD21 cohesin complex component): Cornelia de Lange syndrome (ORPHA:199, occasional)
- SMC3 (structural maintenance of chromosomes 3): Cornelia de Lange syndrome (ORPHA:199, occasional)
- TBC1D7 (TBC1 domain family member 7): Isolated megalencephaly (ORPHA:2477, very frequent)
- NR3C1 (nuclear receptor subfamily 3 group C member 1): Cushing disease (ORPHA:96253, frequent)
- PRKAR1A (protein kinase cAMP-dependent type I regulatory subunit alpha): pigmented nodular adrenocortical disease, primary, 1 (OMIM:610489)
- GNAS (GNAS complex locus): ACTH-independent macronodular adrenal hyperplasia 1 (OMIM:219080)
- CREBBP (CREB binding lysine acetyltransferase): Rubinstein-Taybi syndrome due to CREBBP mutations (OMIM:180849)
- MAN1B1 (mannosidase alpha class 1B member 1): MAN1B1-CDG (ORPHA:397941, frequent); Rafiq syndrome (OMIM:614202, 15/19)
- USP8 (ubiquitin specific peptidase 8): Cushing disease (ORPHA:96253, frequent)
- WAC (WW domain containing adaptor with coiled-coil): Facial dysmorphism-developmental delay-behavioral abnormalities syndrome due to WAC point mutation (ORPHA:466950, occasional)
- VPS13B (vacuolar protein sorting 13 homolog B): Cohen syndrome (OMIM:216550, 1/1)
- BBS1 (Bardet-Biedl syndrome 1): Bardet-Biedl syndrome 1 (OMIM:209900, 18/22)
- CDH23 (cadherin related 23): Cushing disease (ORPHA:96253, frequent)
- ALMS1 (ALMS1 centrosome and basal body associated protein): Alström syndrome (ORPHA:64, frequent); Alstrom syndrome (OMIM:203800)
- PDE11A (phosphodiesterase 11A): pigmented nodular adrenocortical disease, primary, 2 (OMIM:610475)
- CFAP410 (cilia and flagella associated protein 410): Retinal Dystrophy with or without Macular Staphyloma (OMIM:617547, 1/3)
- XRCC4 (X-ray repair cross complementing 4): short stature, microcephaly, and endocrine dysfunction (OMIM:616541, occasional)
- CCDC28B (coiled-coil domain containing 28B): Bardet-Biedl syndrome 1 (OMIM:209900, 18/22)
- SMC1A (structural maintenance of chromosomes 1A): Cornelia de Lange syndrome (ORPHA:199, occasional)
- PHLDB1 (pleckstrin homology like domain family B member 1): osteogenesis imperfecta, type 23 (OMIM:620639, 5/5)
- RTL1 (retrotransposon Gag like 1): Temple syndrome due to maternal uniparental disomy of chromosome 14 (ORPHA:96184, frequent)

Further genes annotated to more specific terms (26):
- SCAPER (S-phase cyclin A associated protein in the ER)
- MC4R (melanocortin 4 receptor)
- TTC8 (tetratricopeptide repeat domain 8)
- IFT27 (intraflagellar transport 27)
- NPHP1 (nephrocystin 1)
- BBS4 (Bardet-Biedl syndrome 4)
- BBS10 (Bardet-Biedl syndrome 10)
- SCLT1 (sodium channel and clathrin linker 1)
- BBS5 (Bardet-Biedl syndrome 5)
- TRIM32 (tripartite motif containing 32)
- POMC (proopiomelanocortin)
- IFT74 (intraflagellar transport 74)
- BBS12 (Bardet-Biedl syndrome 12)
- IFT172 (intraflagellar transport 172)
- BBS7 (Bardet-Biedl syndrome 7)
- LZTFL1 (leucine zipper transcription factor like 1)
- MKKS (MKKS centrosomal shuttling protein)
- WDPCP (WD repeat containing planar cell polarity effector)
- CFAP418 (cilia and flagella associated protein 418)
- MKS1 (MKS transition zone complex subunit 1)
- CEP19 (centrosomal protein 19)
- CEP290 (centrosomal protein 290)
- PCSK1 (proprotein convertase subtilisin/kexin type 1)
- BBS2 (Bardet-Biedl syndrome 2)
- BBIP1 (BBSome interacting protein 1)
- SDCCAG8 (SHH signaling and ciliogenesis regulator SDCCAG8)

Phenotype: Truncal obesity
Obesity located preferentially in the trunk of the body as opposed to the extremities.
Identifier: HP:0001956
Synonyms: Centripetal obesity
Parent terms: is a Obesity
Child terms with annotated genes: Childhood-onset truncal obesity (31)
